Organism: Mus musculus
Source: Enrichr library Allen Brain Atlas
Set type: genes expressed above or below the brain average in a brain structure
Resource: http://www.brain-map.org/

Up-regulated or higher (301):
Fcamr, Adamts15, Slc12a2, Dlat, Thyn1, Trit1, Acy1, Rerg, Ripply2, Irf2, Boll, Ppard, Fmn1, Prss35, Rap1b, Rnf168, Thpo, Magohb, Lss, Tagap, Ywhaq, Snx2, Omd, CXORF65, Cdc42se2,
Cpa3, Nup37, Igfals, Mageb5, P2rx7, Gpa33, Cyp11a1, Tbc1d7, Olfml1, Or6n1, Col22a1, Coq8a, Nectin3, Nup35, Adora1, Fign, Borcs5, Ak4, Or9a2, Ercc3, Ddx25, C3ORF18, Recql5, Vcl, Slc14a2,
Wrn, Slamf1, SERHL2, Ppp1r7, Fyn, Surf6, Rabgap1l, Raver2, Lef1, Pef1, Tnnt2, Higd1c, Crls1, Arhgef26, Cdc14b, Id1, Camk1d, Tmem9b, Arf4, Tekt3, Dtx3l, Kcnj13, Clpx, Itih2, Tprg1,
Rasgrp4, Zfp92, C19ORF52, Unc5c, Sh3bp5, Ctrc, ZNF616, Mvd, Hydin, Tmem245, Trim33, Plb1, Tcn2, Golga2, Pstpip2, C16ORF92, Vps54, Slc10a3, Gnpnat1, Arpc5, Tle1, Mgat4c, Dgka, Htr7, Galnt6,
Palld, Ptprg, Csf3r, Zp3, Pkp2, Vav1, Npy2r, Lnx1, Ifi35, Gtf2i, Pfkfb2, Tab2, Or2t1, C18ORF8, C3ORF14, Slc13a3, Trp73, Siglecl1, Crppa, Mageb18, TAS2R4, Slc10a7, Clic6, Ascc2, KIAA0247,
Mrps24, Cdnf, Dtwd1, Tspan2, Nrp1, Ptp4a2, Akap14, Wdr5, Mmgt1, Foxn2, Rtp2, Cyb5r4, Iqch, Sostdc1, Arl1, Ezr, Gjc1, Gabra2, Mcts1, Tmprss3, Socs6, Cpt1c, Acsl4, Polr2g, Frzb,
Osmr, Slc30a7, Fem1c, Rbp2, Wnt3, Card9, Sra1, Cdh24, Pheta2, Pkdrej, Ccdc82, Dcaf4, Vsx1, St6gal1, Kpna3, Wfdc2, Siral2, Orc6, Cog4, Tnfrsf25, Tanc1, Atm, Dlst, Mcat, Hao2,
Mbnl3, Pnpla1, Mrps11, Slc23a1, Mmrn1, Ap1s3, Cfap70, OR8H1, Wdr36, Tgs1, Fgfr1op2, Syce2, Chchd5, C1ORF194, OR7C2, Anxa10, Zxdc, Hsd17b12, Gjd4, Cecr2, Spz1, Dppa5a, C1ORF123, Seh1l, Smad6,
Arid1b, Ramp3, Il17re, Ulbp1, Sfswap, Olig1, Spata4, Nars2, Xpa, Irf6, Itga1, Abhd16b, Morc3, Tnnt1, Pou4f3, Sap30bp, Bcorl1, Sfmbt2, Scin, C15ORF27, Krt27, TMEM110-MUSTN1, Echdc2, Rnf19a, C9ORF135,
Taf12, Dytn, Fpr2, Il16, Adcy9, Il7r, Zfc3h1, Tnfaip8l3, CHST6, Slc50a1, Ccbe1, Thsd4, Gabra5, Mrps17, F2r, Lrrcc1, Ccdc157, Extl3, C2ORF50, Ing1, Pex6, Gzma, Plekhg1, Ptchd3, Aldh18a1,
Ttc36, Mrpl1, Usp54, Ush2a, Kbtbd2, Plcb2, Egfl7, Rdh10, Cdk1, Sipa1l3, Mgat4a, Cetn1, Col1a1, Antxrl, Traip, Dnm2, Uhrf2, Apol6, Trim42, Casz1, Cpne4, Bok, Fkbp10, Slc44a5, Tafa4,
Osr2, Grik4, Lmo7, Vangl1, Il27ra, Amn, Trps1, Abca1, Cfi, Fgf13, As3mt, Utp25, Mnx1, Ppp2r3a, Otulinl, Rrs1, Telo2, Mindy3, St14, Dcstamp, Manea, Sema6a, Samd5, Zbtb20, Serpinb2,
Trim59

Down-regulated or lower (300):
Grp, Acrbp, Adcyap1, Agbl2, Akr1b10, Angptl3, Ankfn1, Aplf, Apoc2, Arhgef10l, Arvcf, Asb15, Asb4, Atoh1, Avpr1a, B4galnt2, Bank1, Bbox1, Bex3, Bmp10, Bpi, Brca1, Bsdc1, C11ORF73, C17ORF74,
C20ORF194, C3ORF58, C3ORF67, C9ORF171, Cabp4, Cacng4, Calcr, Capsl, Casp3, Catsper3, Ccdc15, Ccdc180, Ccl11, Ccne2, Ccr7, Cd180, Cd300ld, Cd300lg, Cd80, Cdc50b, Cdk15, Cdkn1a, Cetn3, Chaf1b, Chpt1,
Cimap1c, Cimip2b, Cldn12, Col4a3, Cpne3, Cpsf2, Cryba2, Cst7, Cul4b, Cxcl3, Cyb5d1, Cyp1a1, Dach1, Dact2, Ddit4l, Dkk4, Dnaaf11, Dnaaf5, Dnlz, Dppa4, Drc10, Drc3, Dtx1, Dusp7, E2f3,
Edn2, Elf3, Epo, Epyc, Erich6b, ERVFRD-1, Esyt3, F2rl2, FAM205A, Fam76a, Fastkd5, Fbxl7, Fgf14, Fgf23, Fig4, Foxf2, Ftcd, Fyb1, Fzd6, Galnt12, Garnl3, Gbx1, Gdf3, Gdpd3, Gimap8,
Gja8, Gmnn, Gngt2, Got1l1, Gp1bb, Gpr149, Gpx5, Grem1, Grhl2, Grm2, Gtf3a, Gtse1, H13, Hck, Helt, Herc4, Hes7, Hmgb4, Hmmr, Hnmt, Hook2, Hoxb6, Hoxc11, Hoxc6, Hpcal1,
Hspa13, Ift172, Il17rc, Il22ra1, Impdh1, Irx3, Isg15, Isg20, Itga10, Jund, Kash5, Kcnh5, Kcnh8, Kctd8, KIAA1462, Kif2c, Klhl1, Klhl10, Klhl14, Krt26, Krt75, Lair1, Letm2, Lgsn, Lin28b,
Lmod3, LOC100505478, Lrp2bp, Lrrc43, Lrrtm2, Lsm10, Lsm12, Lsm5, Ltbr, Mapk12, Mapk3, Marchf4, Meox2, Mettl14, Mia2, Mmp3, Mmp7, Mob1a, Mospd3, Mr1, Mrpl19, Mrps23, Pip, Mvk, Myh7,
Myo10, Myo15a, Myot, NAT6, Ndufb4, Nfkb2, Nmb, Nme5, Noc3l, Nog, Nrip2, Nsun3, Nuak1, Nudcd2, Nudt16, Oat, Or51b6, Otx1, Pacc1, Pak4, Pamr1, Parp9, Patl1, Patz1, Pcsk9,
Pdyn, Phox2a, Pik3ap1, Pjvk, Pkd1l1, Pkmyt1, Plac8, Plp2, Pmepa1, Pnlip, Rpa2, Pou3f4, Pou5f2, Ppih, Ppp1r1a, Prokr2, Prop1, Ptch1, Ptcra, Ptf1a, Pym1, Rabif, Rasal3, Rbbp5, Rfc3,
Rnase9, Rpap1, Ryr1, Samd11, Sema3a, Sftpc, Sh2b2, Sh2d1b1, Shkbp1, Sigirr, Slc19a2, Slc26a8, Slc7a6os, Slpi, Smpdl3a, Sorcs1, Sowahb, Sox15, Spaca3, Spag11b, Specc1l, Spsb2, Srd5a3, Ssu72, Stk11ip,
Stk40, Styxl1, SULT1C3, Sult6b1, Susd3, Syt4, Syt5, Tapbp, Tcf21, Tfap2d, Tfpi, Tgfb1, Tjp3, Tmco5a, Tmem117, Tmem132d, Tmem209, Tmem239, Tmem89, Tmprss11a, Tmprss11f, Tpbg, Trim56, Tspan32, Tstd2,
Ttc7, Tut1, Txndc17, Tyms, Ubash3a, Ubqln2, Usp29, Usp50, Utrn, Vars1, Vegfb, Vezf1, Vill, Wdr46, Xirp1, Xirp2, Yars2, Zc3hc1, Zfand2a, Zfp661, Zfp879, Zmiz1, Zmpste24, ZNF566, ZNF688

Set: Ventral part of the lateral geniculate complex
